Set: mir552
Organism: Homo sapiens
Source: Harmonizome dataset GeneRIF Biological Term Annotations
Set type: biological term
Association: gene-biological term associations from literature-supported statements describing functions of genes
Measurement: association by literature curation
microRNA 552. microRNAs (miRNAs) are short (20-24 nt) non-coding RNAs that are involved in post-transcriptional regulation of gene expression in multicellular organisms by affecting both the stability and translation of mRNAs. miRNAs are transcribed by RNA polymerase II as part of capped and polyadenylated primary transcripts (pri-miRNAs) that can be either protein-coding or non-coding. The primary transcript is cleaved by the Drosha ribonuclease III enzyme to produce an approximately 70-nt stem-loop precursor miRNA (pre-miRNA), which is further cleaved by the cytoplasmic Dicer ribonuclease to generate the mature miRNA and antisense miRNA star (miRNA*) products. The mature miRNA is incorporated into a RNA-induced silencing complex (RISC), which recognizes target mRNAs through imperfect base pairing with the miRNA and most commonly results in translational inhibition or destabilization of the target mRNA. The RefSeq represents the predicted microRNA stem-loop. [provided by RefSeq, Sep 2009] (NCBI Entrez Gene Database, 693137)

Genes (4):
MIR5009 MIR5000 MIR552 MIR592
